Organism: Homo sapiens
Source: HGNC gene groups

Members (201):
RASGRP4, SLC25A24, CABP7, HRNR, EPS15L1, RHOT1, EFCAB5, CALM3, CETN1, CRACR2A, FLG2, EFCAB14, CIB4, TBC1D8B, MACF1, REPS1, CALML5, VSNL1, CACNA1E, CALML6, DGKG, CAPS2, DUOX2, S100A4, CABP5,
CIB3, EFCAB13, CABP2, NOX5, USP32, EFHC2, KCNIP3, ZZEF1, GUCA1C, CETN3, PPP2R3B, EFCAB9, LETM1, OCM, EFHD1, ANKEF1, S100A1, ITSN1, OCM2, PKD2, EFCAB10, CAPN2, MICU2, FKBP10, SWAP70,
AIF1L, LPCAT1, DGKA, NIN, PPP3R2, PLCD4, HPCAL1, TNNC2, S100A7P3, CALML3, S100A2, EFCAB8, CALB1, PVALB, RAB11FIP4, NECAB1, EFCAB7, NCS1, S100G, FKBP9, NCALD, KCNIP2, ITSN2, CALM1, CABP1,
S100A5, CRNN, MICU3, CETN2, CRACR2B, RAB11FIP3, NUCB2, CIB1, CALM2, EHD3, CAPN3, RYR2, S100A7, S100A7A, RYR3, FKBP7, RASEF, DGKB, LPCAT2, CALN1, RHBDL3, NKD1, CAPN14, DUOX1, GUCA1B,
TESC, NKD2, S100B, RASGRP2, EFHD2, TBC1D9B, RASGRP3, PLCH2, EHD2, MCFD2, SLC25A13, CHP1, EFCC1, PPEF1, PPEF2, GUCA1A, CAPS, SRI, CAPN8, FSTL5, CAPN12, DNAH7, RPTN, SELENON, S100A12,
FKBP14, EFCAB12, RCVRN, S100A8, CALML4, KCNIP1, S100A6, PLS1, EFCAB6, S100A9, CIB2, DST, PLCZ1, RHOT2, CAPNS1, S100Z, TNNC1, EFHB, MCC, S100P, CABP4, GPD2, TCHH, LCP1, GCA,
CALB2, PPP3R1, EFCAB3, PDCD6, CAPN11, CAPN9, KCNIP4, EHD1, CLXN, NINL, EPS15, S100A11, SPATA21, CHP2, HPCA, FSTL4, LETM2, PRKCSH, CAPN1, PLCG1, PPP2R3A, PEF1, SPTA1, SLC25A12, SLC25A23,
EFCAB11, MICU1, CACNA1B, PLS3, FLG, DRC8, REPS2, SLC25A25, CGREF1, CAPSL, SCGN, EFHC1, NECAB2, NECAB3, S100A16, SPTAN1, PLCD1, CAPNS2, EHD4, GNPTAB, AIF1, PLCH1, RASGRP1, TBC1D9, NUCB1,
HPCAL4

Further genes annotated to more specific terms (30):
- ACTN1 (actinin alpha 1)
- ACTN2 (actinin alpha 2)
- ACTN3 (actinin alpha 3)
- ACTN4 (actinin alpha 4)
- CALU (calumenin)
- FSTL1 (follistatin like 1)
- MYL1 (myosin light chain 1)
- MYL10 (myosin light chain 10)
- MYL11 (myosin light chain 11)
- MYL12A (myosin light chain 12A)
- MYL12B (myosin light chain 12B)
- MYL2 (myosin light chain 2)
- MYL3 (myosin light chain 3)
- MYL4 (myosin light chain 4)
- MYL5 (myosin light chain 5)
- MYL6 (myosin light chain 6)
- MYL6B (myosin light chain 6B)
- MYL7 (myosin light chain 7)
- MYL9 (myosin light chain 9)
- RCN1 (reticulocalbin 1)
- RCN2 (reticulocalbin 2)
- RCN3 (reticulocalbin 3)
- SDF4 (stromal cell derived factor 4)
- SMOC1 (SPARC related modular calcium binding 1)
- SMOC2 (SPARC related modular calcium binding 2)
- SPARC (secreted protein acidic and cysteine rich)
- SPARCL1 (SPARC like 1)
- SPOCK1 (SPARC (osteonectin), cwcv and kazal like domains proteoglycan 1)
- SPOCK2 (SPARC (osteonectin), cwcv and kazal like domains proteoglycan 2)
- SPOCK3 (SPARC (osteonectin), cwcv and kazal like domains proteoglycan 3)

Gene group: EF-hand domain containing
The EF hand is a helix-loop-helix structural domain or motif found in a large family of calcium-binding proteins.  The EF-hand motif contains a helix-loop-helix topology, much like the spread thumb and forefinger of the human hand, in which the Ca 2+ ions are coordinated by ligands within the loop. The motif takes its name from traditional nomenclature used in describing the protein parvalbumin, which contains three such motifs and is probably involved in muscle relaxation via its calcium-binding activity.  The EF-hand consists of two alpha helices linked by a short loop region (usually about 12 amino acids ) that usually binds calcium ions.
Identifier: HGNC group 863
Child terms with annotated genes: Actinins (ACTN) (4); SPARC family (8); Myosin light chains, class 1 (5); Myosin light chains, class 2 (8); CREC family (5)
